# D-423MG

Organism: Homo sapiens
Source: Harmonizome dataset COSMIC Cell Line Gene Mutation Profiles
Set type: cell line
Association: gene-cell line associations by mutation of gene in cell line
Measurement: gene mutation by data aggregation

Genes (249):
A2ML1, ABCB5, ACSM4, ACTRT2, ADAMTS2, ADAMTS4, ADGRG1, ADGRV1, ADNP2, AFG2A, AGAP3, AIFM3, AKAP9, ALDH7A1, AMBP, ANAPC5, ANKRD53, ANXA10, AP4M1, APOB, APOBEC3C, APOBR, ARFGAP3, ARHGAP32, ARHGEF10L,
ARHGEF12, ARNT, ASH2L, ASXL3, ATAD3C, B4GALNT4, BCAR1, BLTP1, BPTF, BSN, CARMIL2, CCDC144A, CCDC15, CCDC154, CCDC33, CCDC40, CD1C, CD200, CDC73, CDH19, CEBPD, CELF5, CELSR2, CFAP57, CIBAR2,
CIITA, CLDN9, CLTCL1, CNOT10, COBL, COL4A1, CPB2, CRNKL1, CTAGE1, CYB5D2, DAAM2, DCC, DCHS2, DECR1, DEUP1, DICER1, DLC1, DNAI1, DOK5, DTX2, DUSP26, E4F1, ECEL1, EFCAB6, EFHB,
EIF2AK3, EML6, ESYT2, EVX2, EWSR1, FCF1, FCGBP, FIG4, FREM1, GABBR1, GBP6, GJB5, GNA15, GPAT2, GPC4, GYG1, HDAC4, HERC2, HHAT, HIVEP3, HRNR, IFT57, IQGAP2, KCNH6, KDM6A,
KIAA1671, KIR3DX1, KLHDC1, KLHL40, KNDC1, L3MBTL4, LDHA, LIN7C, LRGUK, LRRC45, MACF1, MAP1A, MAP1LC3B, MAST4, MAZ, MEMO1, METAP1D, MICAL2, MINDY1, MLKL, MON1A, MPL, MSR1, MST1, MUC4,
MUC5AC, MUC5B, MUM1, MYH7, NBPF10, NCOR1, NECTIN1, NEK11, NID2, NR1I2, NRXN1, OIT3, OR4N5, OR5M9, OTOL1, P4HA1, PATZ1, PCDHAC1, PCDHGA8, PCLO, PDC, PDS5B, PGK1, PIH1D2, PIK3R4,
PITPNM2, PKD1L1, PLAT, PLOD3, PLXNA2, PLXNB3, PNPLA5, POGZ, POM121L2, POM121L4P, PPP1R12A, PPP4R3B, PRAG1, PRAMEF2, PRDM8, PRDM9, PRMT5, PRR14, PTEN, PTK6, PTPRT, RABAC1, RAD21, RBM15B, RCBTB2,
RGPD1, RHBDL2, RHPN2, RIN2, ROBO4, ROS1, RRBP1, RRS1, RTL4, RUFY4, RYR1, RYR3, S100A1, SAMD10, SAMD4B, SAMHD1, SARS1, SCGB1D2, SCN10A, SCN11A, SEPTIN9, SGCB, SHISA7, SLC25A45, SLC43A1,
SLC4A1AP, SLC4A3, SLITRK6, SNX18, SORCS2, SPATA31A6, ST18, STARD13, SVIL, TBC1D15, TBK1, TCTN1, TENM1, TGS1, THAP1, TLK1, TMEM145, TMEM175, TMEM208, TOPORS, TP53, TPSB2, TRIM50, TRIM6, TTF2,
UBE2C, UBE4A, UFSP1, UGT2B15, VMP1, WFS1, WSCD1, XKR3, XYLT1, ZBED5, ZC3H4, ZMYND8, ZNF134, ZNF141, ZNF324B, ZNF563, ZNF644, ZNF679, ZNF683, ZNF81, ZNF831, ZNF839, ZNF846, ZSCAN22
